Organism: Danio rerio
Source: Alliance of Genome Resources curated wild-type expression (part 2 of 2)
Aspect: zebrafish anatomy

Genes expressed here, continued:
- foxd3: (Pharyngula:Prim-5, RNA in situ) PMID:18417109; (Pharyngula:Prim-5, RNA in situ) PMID:9007235; 14 more
- wu:fc57f07: (Gastrula:Bud, RNA in situ)
- tjp1a: (Segmentation:5-9 somites, RNA in situ) PMID:17632043
- fzd9b (frizzled class receptor 9b): (Segmentation:14-19 somites, RNA in situ) PMID:23349976
- gjc4b: (Segmentation:14-19 somites, RNA in situ)
- neo1a (neogenin 1a): (Segmentation:20-25 somites, RNA in situ) PMID:15081375; (Segmentation:14-19 somites, RNA in situ) PMID:15081375; 1 more
- fam222aa: (Segmentation:10-13 somites, RNA in situ); (Segmentation:14-19 somites, RNA in situ); 2 more
- hs3st3b1b: (Segmentation:5-9 somites, RNA in situ) PMID:17075882
- vasna: (Segmentation:5-9 somites, RNA in situ) PMID:16125671
- adgrl2a: (Pharyngula:Prim-5, RNA in situ)
- mmp14a: (Gastrula:Bud, RNA in situ) PMID:18423448
- pwp2h: (Segmentation:5-9 somites, RNA in situ); (Segmentation:1-4 somites, RNA in situ); 1 more
- sp5a: (Segmentation:10-13 somites, RNA in situ) PMID:24462977
- mir196c: (Pharyngula:Prim-5, RNA in situ) PMID:21787766
- sox10: (Pharyngula:Prim-5, RNA in situ) PMID:29787751
- lft1: (Segmentation:14-19 somites, expression assay) PMID:25417113; (Segmentation:20-25 somites, RNA in situ) PMID:31223282
- spry1 (sprouty homolog 1, antagonist of FGF signaling (Drosophila)): (Segmentation:26+ somites, RNA in situ) PMID:18729221; (Segmentation:20-25 somites, RNA in situ) PMID:18729221; 3 more
- sypl2b: (Segmentation:10-13 somites, RNA in situ); (Segmentation:1-4 somites, RNA in situ); 1 more
- myf5: (Segmentation:14-19 somites, RNA in situ) PMID:16120642; (Segmentation:5-9 somites, RNA in situ) PMID:21147088; 1 more
- atp1b3a: (Segmentation:14-19 somites, RNA in situ); (Gastrula:Bud, RNA in situ) PMID:8951667; 5 more
- mknk2a (MAPK interacting serine/threonine kinase 2a): (Segmentation:20-25 somites, RNA in situ); (Segmentation:26+ somites, RNA in situ); 1 more
- epha4b: (Segmentation:26+ somites, RNA in situ) PMID:8149909
- cdh2: (Segmentation:14-19 somites, immunohistochemistry) PMID:18045497; (Segmentation:5-9 somites, immunohistochemistry) PMID:18045497
- sdc2: (Segmentation:14-19 somites, RNA in situ)
- rgs3a: (Segmentation:5-9 somites, RNA in situ) PMID:20628572; (Segmentation:20-25 somites, RNA in situ) PMID:20628572; 1 more
- poc5: (Pharyngula:Prim-5, RNA in situ) PMID:25642776
- cyp26a1: (Segmentation:1-4 somites, RNA in situ) PMID:15889082; (Segmentation:1-4 somites, RNA in situ) PMID:17164423; 18 more
- adora2ab: (Segmentation:5-9 somites, RNA in situ) PMID:19070682; (Segmentation:14-19 somites, RNA in situ) PMID:19070682
- sb:cb247: (Segmentation:5-9 somites, RNA in situ); (Segmentation:1-4 somites, RNA in situ); 2 more
- cdc42ep3: (Segmentation:20-25 somites, RNA in situ); (Segmentation:26+ somites, RNA in situ); 2 more
- plekha7a: (Segmentation:1-4 somites, RNA in situ) PMID:21628396; (Segmentation:5-9 somites, RNA in situ) PMID:21628396
- fbln2: (Pharyngula:Prim-5, RNA in situ) PMID:22771579
- nkd3: (Segmentation:10-13 somites, RNA in situ) PMID:20858476; (Segmentation:5-9 somites, RNA in situ) PMID:20858476
- fosaa: (Segmentation:5-9 somites, RNA in situ) PMID:36077499
- fgf4: (Segmentation:14-19 somites, RNA in situ); (Pharyngula:Prim-5, RNA in situ) PMID:19481538; 2 more
- pdlim3b: (Segmentation:14-19 somites, RNA in situ)
- ccna2: (Segmentation:1-4 somites, RNA in situ); (Segmentation:5-9 somites, RNA in situ); 1 more
- ctnnb1: (Segmentation:1-4 somites, RNA in situ) PMID:8562427; (Segmentation:14-19 somites, RNA in situ) PMID:8562427
- arhgap29b: (Pharyngula:Prim-5, RNA in situ); (Segmentation:20-25 somites, RNA in situ); 5 more
- foxa3: (Segmentation:14-19 somites, RNA in situ) PMID:17945029
- efhc2: (Pharyngula:Prim-5, RNA in situ) PMID:30349665
- hoxb4a: (Segmentation:26+ somites, RNA in situ); (Segmentation:20-25 somites, RNA in situ); 2 more
- ube2e2: (Segmentation:10-13 somites, RNA in situ); (Segmentation:5-9 somites, RNA in situ); 2 more
- map1lc3a: (Segmentation:14-19 somites, RNA in situ)
- dok7b: (Segmentation:14-19 somites, RNA in situ) PMID:20147321
- prrc1: (Segmentation:5-9 somites, RNA in situ); (Segmentation:10-13 somites, RNA in situ)
- tmem163b: (Pharyngula:Prim-5, RNA in situ) PMID:35455965
- fbln1: (Segmentation:5-9 somites, RNA in situ); (Segmentation:14-19 somites, RNA in situ); 2 more
- ccl33.3: (Gastrula:Bud, RNA in situ) PMID:29760055
- gdf3: (Segmentation:14-19 somites, RNA in situ); (Segmentation:14-19 somites, RNA in situ) PMID:19864492; 7 more
- epha4a: (Segmentation:14-19 somites, RNA in situ)
- dlx2a: (Segmentation:20-25 somites, RNA in situ); (Segmentation:26+ somites, RNA in situ); 1 more
- angptl6 (angiopoietin like 6): (Segmentation:14-19 somites, RNA in situ)
- ripply1: (Segmentation:14-19 somites, RNA in situ) PMID:25417113
- ndr2: (Gastrula:Bud, RNA in situ) PMID:9698446
- lrp5: (Segmentation:20-25 somites, RNA in situ) PMID:26121341
- tob1a: (Segmentation:5-9 somites, RNA in situ) PMID:16890162; (Segmentation:5-9 somites, RNA in situ); 5 more
- sh3pxd2b: (Segmentation:14-19 somites, RNA in situ)
- bmp2a: (Pharyngula:Prim-5, RNA in situ) PMID:36332886; (Segmentation:5-9 somites, RNA in situ); 3 more
- gli2a: (Gastrula:Bud, RNA in situ) PMID:10049354
- flcn: (Segmentation:1-4 somites, RNA in situ) PMID:27391801
- wnt11f2: (Segmentation:5-9 somites, RNA in situ); (Segmentation:14-19 somites, RNA in situ); 4 more
- lhx1a: (Segmentation:10-13 somites, RNA in situ) PMID:9264264; (Segmentation:14-19 somites, RNA in situ) PMID:9264264; 1 more
- ccl33.2: (Gastrula:Bud, RNA in situ) PMID:29760055
- rrm2: (Segmentation:14-19 somites, RNA in situ)
- fgf17: (Segmentation:10-13 somites, RNA in situ) PMID:16316642; (Segmentation:14-19 somites, RNA in situ); 1 more
- ntn4: (Segmentation:14-19 somites, RNA in situ) PMID:22179604
- sult6b1: (Segmentation:1-4 somites, RNA in situ); (Segmentation:10-13 somites, RNA in situ); 2 more
- wnt3a (wingless-type MMTV integration site family, member 3A): (Segmentation:5-9 somites, RNA in situ) PMID:15708563; (Segmentation:5-9 somites, RNA in situ) PMID:9007236; 6 more
- inka1b: (Segmentation:5-9 somites, RNA in situ); (Segmentation:10-13 somites, RNA in situ); 6 more
- creb3l1: (Pharyngula:Prim-5, RNA in situ); (Segmentation:14-19 somites, RNA in situ); 1 more
- polr3gla: (Segmentation:1-4 somites, RNA in situ); (Segmentation:10-13 somites, RNA in situ); 1 more
- aplnrb: (Segmentation:5-9 somites, RNA in situ) PMID:17336905
- mcm5: (Segmentation:10-13 somites, RNA in situ) PMID:16721065
- foxb1b: (Segmentation:5-9 somites, RNA in situ) PMID:9778500; (Pharyngula:Prim-5, RNA in situ) PMID:9778500
- id:ibd5160: (Pharyngula:Prim-5, RNA in situ)
- hoxa11a (homeobox A11a): (Segmentation:20-25 somites, RNA in situ); (Segmentation:1-4 somites, RNA in situ); 5 more
- dub: (Gastrula:Bud, RNA in situ) PMID:17013396
- gpc4: (Segmentation:10-13 somites, RNA in situ) PMID:14660439
- hs6st3b: (Segmentation:1-4 somites, RNA in situ) PMID:17075883
- mir196a-1: (Pharyngula:Prim-5, RNA in situ) PMID:21787766; (Pharyngula:Prim-5, RNA in situ) PMID:21288128
- fgfrl1b: (Segmentation:14-19 somites, RNA in situ) PMID:17011755
- cyria: (Pharyngula:Prim-5, RNA in situ); (Segmentation:26+ somites, RNA in situ); 1 more
- gas7a: (Gastrula:Bud, RNA in situ) PMID:23086717
- vimr2 (vimentin-related 2): (Segmentation:14-19 somites, RNA in situ) PMID:28242612; (Segmentation:20-25 somites, RNA in situ) PMID:28242612
- zic3: (Segmentation:5-9 somites, RNA in situ) PMID:30716445; (Gastrula:Bud, RNA in situ) PMID:23937294; 4 more
- glud1b: (Segmentation:14-19 somites, RNA in situ)
- map3k4: (Segmentation:10-13 somites, RNA in situ); (Segmentation:5-9 somites, RNA in situ); 1 more
- tjp2a: (Segmentation:5-9 somites, RNA in situ) PMID:17632043
- vap: (Segmentation:20-25 somites, RNA in situ) PMID:22510405; (Segmentation:14-19 somites, RNA in situ) PMID:22510405
- spry4: (Segmentation:5-9 somites, RNA in situ); (Segmentation:5-9 somites, RNA in situ) PMID:15772132; 5 more
- chpf2 (chondroitin polymerizing factor 2): (Segmentation:14-19 somites, RNA in situ) PMID:23703795; (Segmentation:5-9 somites, RNA in situ) PMID:23703795
- prdm1a: (Segmentation:14-19 somites, RNA in situ) PMID:18231586; (Pharyngula:Prim-5, RNA in situ) PMID:15623803
- st3gal8: (Segmentation:1-4 somites, RNA in situ); (Segmentation:5-9 somites, RNA in situ); 5 more
- efna1b: (Segmentation:1-4 somites, RNA in situ); (Segmentation:14-19 somites, RNA in situ); 2 more
- yap1: (Segmentation:14-19 somites, RNA in situ) PMID:24598795
- foxj1b: (Segmentation:1-4 somites, RNA in situ) PMID:19011630; (Segmentation:20-25 somites, RNA in situ) PMID:19284996
- id:ibd5105: (Pharyngula:Prim-5, RNA in situ)
- bcl7a: (Pharyngula:Prim-5, RNA in situ)
- smad3b: (Segmentation:20-25 somites, RNA in situ) PMID:12112463; (Segmentation:14-19 somites, RNA in situ) PMID:21159776; 1 more
- rasl11b: (Segmentation:10-13 somites, RNA in situ); (Gastrula:Bud, RNA in situ) PMID:18197245; 4 more
- si:dkey-21k10.2: (Pharyngula:Prim-5, RNA in situ)
- id:ibd5146: (Pharyngula:Prim-5, RNA in situ)
- krcp: (Pharyngula:Prim-5, RNA in situ) PMID:18243489; (Segmentation:5-9 somites, RNA in situ) PMID:18243489
- ephb3b (eph receptor B3b): (Segmentation:5-9 somites, RNA in situ); (Segmentation:1-4 somites, RNA in situ); 1 more
- lrfn5a: (Segmentation:1-4 somites, RNA in situ); (Segmentation:5-9 somites, RNA in situ); 1 more
- wwp2: (Pharyngula:Prim-5, RNA in situ)
- pde7a (phosphodiesterase 7A): (Segmentation:14-19 somites, RNA in situ)
- bmp1a: (Segmentation:20-25 somites, RNA in situ) PMID:31527654; (Segmentation:14-19 somites, RNA in situ) PMID:16824737; 2 more
- zeb2a: (Segmentation:1-4 somites, RNA in situ) PMID:18351671
- ippk: (Segmentation:5-9 somites, RNA in situ) PMID:15992547
- zgc:100829: (Segmentation:14-19 somites, RNA in situ); (Segmentation:5-9 somites, RNA in situ); 2 more
- hmgb1b: (Pharyngula:Prim-5, RNA in situ)
- sfrp1b: (Segmentation:14-19 somites, RNA in situ) PMID:16545988; (Segmentation:10-13 somites, RNA in situ) PMID:16545988
- nog1 (noggin 1): (Segmentation:14-19 somites, RNA in situ) PMID:10491267
- admp: (Gastrula:Bud, RNA in situ) PMID:11862464; (Gastrula:Bud, RNA in situ) PMID:11784095; 4 more
- twist3: (Pharyngula:Prim-5, RNA in situ) PMID:19565261
- itgb1b: (Segmentation:5-9 somites, RNA in situ); (Segmentation:10-13 somites, RNA in situ); 3 more
- cav1: (Segmentation:14-19 somites, RNA in situ); (Segmentation:14-19 somites, RNA in situ) PMID:17550965
- sb:cb439: (Segmentation:10-13 somites, RNA in situ); (Segmentation:1-4 somites, RNA in situ); 1 more
- wu:fc51d09 (wu:fc51d09): (Segmentation:5-9 somites, RNA in situ)
- nid2a: (Segmentation:1-4 somites, RNA in situ); (Segmentation:26+ somites, RNA in situ); 5 more
- sb:cb663: (Segmentation:10-13 somites, RNA in situ); (Segmentation:5-9 somites, RNA in situ); 2 more
- ptk7a: (Pharyngula:Prim-5, RNA in situ) PMID:23533179; (Segmentation:10-13 somites, RNA in situ) PMID:23533179
- pou5f3: (Segmentation:5-9 somites, RNA in situ) PMID:7669688; (Gastrula:Bud, RNA in situ) PMID:7669688; 5 more
- chrd: (Segmentation:1-4 somites, RNA in situ) PMID:9441687; (Pharyngula:Prim-5, RNA in situ) PMID:20226780; 1 more
- msx3: (Segmentation:14-19 somites, RNA in situ) PMID:7768177
- tcf12: (Segmentation:1-4 somites, RNA in situ) PMID:31188878
- akap1b: (Segmentation:1-4 somites, RNA in situ); (Segmentation:10-13 somites, RNA in situ); 1 more
- fgfr1a: (Pharyngula:Prim-5, RNA in situ) PMID:19733072
- shhb: (Gastrula:Bud, RNA in situ) PMID:7583153; (Segmentation:1-4 somites, RNA in situ) PMID:7583153
- sall1a: (Segmentation:14-19 somites, RNA in situ); (Segmentation:26+ somites, RNA in situ); 3 more
- ywhabb: (Segmentation:14-19 somites, RNA in situ) PMID:17127101
- tcf7: (Segmentation:5-9 somites, RNA in situ) PMID:15765502; (Gastrula:Bud, RNA in situ) PMID:15765502; 1 more
- arrb2a: (Segmentation:14-19 somites, RNA in situ)
- hoxc6a: (Segmentation:20-25 somites, RNA in situ); (Segmentation:14-19 somites, RNA in situ); 5 more
- twist2 (twist2): (Segmentation:20-25 somites, RNA in situ) PMID:17567594; (Segmentation:20-25 somites, RNA in situ) PMID:17685477; 4 more
- fgf10a: (Segmentation:26+ somites, RNA in situ); (Segmentation:10-13 somites, RNA in situ); 5 more
- aopep: (Segmentation:14-19 somites, RNA in situ); (Segmentation:10-13 somites, RNA in situ); 2 more
- dnmt3bb.2 (DNA methyltransferase 3 beta, tandem duplicate b.2): (Segmentation:20-25 somites, RNA in situ) PMID:19946145; (Segmentation:10-13 somites, RNA in situ) PMID:19946145
- myod1: (Gastrula:Bud, RNA in situ) PMID:8565839; (Gastrula:Bud, RNA in situ) PMID:10642786; 7 more
- hoxd4a: (Segmentation:20-25 somites, RNA in situ) PMID:26335559
- gnav1: (Segmentation:5-9 somites, RNA in situ) PMID:38727814
- napbb: (Segmentation:20-25 somites, RNA in situ) PMID:30532148
- vox: (Segmentation:5-9 somites, RNA in situ); (Segmentation:10-13 somites, RNA in situ); 4 more
- sst6.2 (somatostatin 6.2): (Segmentation:10-13 somites, expression assay) PMID:25417113
- ak3: (Pharyngula:Prim-5, RNA in situ)
- znfl2a: (Segmentation:5-9 somites, RNA in situ); (Gastrula:Bud, RNA in situ) PMID:16532340; 3 more
- kcnj6: (Segmentation:5-9 somites, RNA in situ) PMID:34558132
- mbtps1: (Segmentation:14-19 somites, RNA in situ); (Segmentation:5-9 somites, RNA in situ); 2 more
- sb:eu824: (Segmentation:26+ somites, RNA in situ); (Segmentation:20-25 somites, RNA in situ); 2 more
- scube2: (Segmentation:20-25 somites, RNA in situ) PMID:16626681
- zfand5a: (Segmentation:14-19 somites, RNA in situ); (Segmentation:20-25 somites, RNA in situ); 1 more
- slc16a1b: (Segmentation:10-13 somites, RNA in situ); (Segmentation:1-4 somites, RNA in situ); 1 more
- tsku: (Segmentation:14-19 somites, RNA in situ); (Segmentation:10-13 somites, RNA in situ); 6 more
- rdh10b: (Segmentation:14-19 somites, RNA in situ)
- ephb4b: (Segmentation:1-4 somites, RNA in situ); (Segmentation:5-9 somites, RNA in situ); 2 more
- mir196b: (Pharyngula:Prim-5, RNA in situ) PMID:21787766
- cited4b: (Gastrula:Bud, RNA in situ) PMID:23789100
- hoxb2a: (Segmentation:14-19 somites, RNA in situ)
- tagln3b: (Segmentation:5-9 somites, RNA in situ); (Segmentation:10-13 somites, RNA in situ); 2 more
- cd34 (CD34 molecule): (Segmentation:5-9 somites, RNA in situ); (Segmentation:1-4 somites, RNA in situ); 1 more
- wu:fb19a03: (Segmentation:5-9 somites, RNA in situ); (Segmentation:20-25 somites, RNA in situ); 2 more
- csnk1da: (Segmentation:14-19 somites, RNA in situ) PMID:18064361; (Gastrula:Bud, RNA in situ) PMID:18064361
- hoxd13a: (Segmentation:26+ somites, RNA in situ); (Pharyngula:Prim-5, RNA in situ) PMID:38241378; 6 more
- zgc:64051: (Segmentation:10-13 somites, RNA in situ); (Segmentation:5-9 somites, RNA in situ); 1 more
- chst7 (carbohydrate sulfotransferase 7): (Segmentation:14-19 somites, RNA in situ) PMID:25793894; (Segmentation:1-4 somites, RNA in situ) PMID:25793894; 1 more
- dnaaf5: (Segmentation:14-19 somites, RNA in situ) PMID:42029186
- atg5: (Segmentation:14-19 somites, RNA in situ) PMID:22082871
- fzd2: (Pharyngula:Prim-5, RNA in situ) PMID:11477686; (Gastrula:Bud, RNA in situ) PMID:17013396
- id:ibd5052: (Segmentation:5-9 somites, RNA in situ); (Segmentation:14-19 somites, RNA in situ)
- rwdd4: (Segmentation:10-13 somites, RNA in situ); (Segmentation:1-4 somites, RNA in situ); 1 more
- vcana: (Pharyngula:Prim-5, RNA in situ) PMID:15003632
- slc38a5b (solute carrier family 38 member 5b): (Segmentation:1-4 somites, RNA in situ); (Segmentation:10-13 somites, RNA in situ); 2 more
- ldb1b: (Segmentation:14-19 somites, RNA in situ) PMID:9507128
- antxr1c: (Pharyngula:Prim-5, RNA in situ) PMID:19308258
- kcnj12a: (Segmentation:5-9 somites, RNA in situ) PMID:34558132
- cdkn1ca: (Pharyngula:Prim-5, RNA in situ) PMID:21147088; (Segmentation:14-19 somites, RNA in situ) PMID:21147088; 1 more
- srm: (Pharyngula:Prim-5, RNA in situ)
- smad7 (SMAD family member 7): (Segmentation:10-13 somites, RNA in situ) PMID:12112463; (Segmentation:1-4 somites, RNA in situ) PMID:12112463
- bhik: (Segmentation:14-19 somites, RNA in situ); (Segmentation:5-9 somites, RNA in situ); 2 more
- kdr: (Gastrula:Bud, RNA in situ) PMID:17722983
- dut: (Segmentation:1-4 somites, RNA in situ); (Segmentation:5-9 somites, RNA in situ); 1 more
- cers4a: (Segmentation:14-19 somites, RNA in situ) PMID:23203913; (Pharyngula:Prim-5, RNA in situ) PMID:23203913
- mmp14b: (Gastrula:Bud, RNA in situ) PMID:18423448
- tbxta: (Segmentation:5-9 somites, RNA in situ) PMID:9007236; (Segmentation:5-9 somites, RNA in situ); 74 more
- atoh8: (Gastrula:Bud, RNA in situ) PMID:34120256
- zbtb16a: (Segmentation:1-4 somites, RNA in situ) PMID:20080956; (Segmentation:14-19 somites, RNA in situ)
- selenoh: (Segmentation:10-13 somites, RNA in situ); (Segmentation:14-19 somites, RNA in situ); 2 more
- itga5: (Segmentation:1-4 somites, RNA in situ) PMID:15809039
- p4ha2: (Segmentation:10-13 somites, RNA in situ); (Segmentation:5-9 somites, RNA in situ); 1 more
- shha: (Segmentation:5-9 somites, RNA in situ) PMID:16569702; (Segmentation:20-25 somites, RNA in situ) PMID:8269519; 4 more
- grnb: (Segmentation:14-19 somites, RNA in situ) PMID:16277664; (Segmentation:20-25 somites, RNA in situ) PMID:16277664
- wnt8a: (Segmentation:20-25 somites, RNA in situ) PMID:22890044; (Segmentation:14-19 somites, RNA in situ) PMID:7600994; 13 more
- selenon: (Segmentation:1-4 somites, RNA in situ); (Pharyngula:Prim-5, RNA in situ) PMID:17123513; 9 more
- hoxc13a: (Segmentation:14-19 somites, RNA in situ) PMID:33154036; (Segmentation:14-19 somites, RNA in situ); 4 more
- tal1: (Segmentation:20-25 somites, RNA in situ) PMID:18156164; (Segmentation:14-19 somites, RNA in situ) PMID:27411634
- wnt3: (Segmentation:14-19 somites, RNA in situ) PMID:19452545; (Segmentation:10-13 somites, RNA in situ) PMID:19103803; 2 more
- ywhaqa: (Segmentation:14-19 somites, RNA in situ) PMID:17127101
- dtl: (Segmentation:1-4 somites, RNA in situ); (Segmentation:5-9 somites, RNA in situ); 2 more
- dmrt2a: (Segmentation:5-9 somites, RNA in situ) PMID:22899848; (Segmentation:14-19 somites, RNA in situ) PMID:25417113; 1 more
- id:ibd2209: (Pharyngula:Prim-5, RNA in situ)
- marveld1: (Segmentation:20-25 somites, RNA in situ); (Segmentation:26+ somites, RNA in situ); 1 more
- pum2: (Segmentation:1-4 somites, RNA in situ) PMID:21660475; (Pharyngula:Prim-5, RNA in situ) PMID:21660475
- sb:eu251: (Segmentation:20-25 somites, RNA in situ); (Segmentation:26+ somites, RNA in situ); 1 more
- enc1: (Segmentation:14-19 somites, RNA in situ) PMID:23843192; (Pharyngula:Prim-5, RNA in situ) PMID:23843192; 1 more
- cxcl12b: (Segmentation:20-25 somites, RNA in situ); (Pharyngula:Prim-5, RNA in situ); 2 more
- chrdl2: (Pharyngula:Prim-5, RNA in situ) PMID:20226780
- traf4a: (Segmentation:14-19 somites, RNA in situ) PMID:15749085; (Segmentation:26+ somites, RNA in situ) PMID:15749085
- unc5da: (Segmentation:20-25 somites, RNA in situ) PMID:23806443
- zswim5 (zinc finger, SWIM-type containing 5): (Segmentation:1-4 somites, RNA in situ); (Segmentation:10-13 somites, RNA in situ); 2 more
- prkaa1: (Segmentation:14-19 somites, RNA in situ); (Segmentation:10-13 somites, RNA in situ); 2 more
- septin9a: (Segmentation:14-19 somites, RNA in situ)
- cdx1a: (Segmentation:10-13 somites, RNA in situ) PMID:21901784; (Segmentation:10-13 somites, RNA in situ) PMID:17507415; 8 more
- dhfr: (Segmentation:5-9 somites, RNA in situ); (Segmentation:10-13 somites, RNA in situ); 2 more
- pid1: (Segmentation:5-9 somites, RNA in situ); (Segmentation:14-19 somites, RNA in situ); 2 more
- foxj1a: (Gastrula:Bud, RNA in situ); (Gastrula:Bud, RNA in situ) PMID:19284996; 1 more
- rbm24a (RNA binding motif protein 24a): (Gastrula:Bud, RNA in situ) PMID:25170925
- spout1: (Segmentation:14-19 somites, RNA in situ); (Segmentation:5-9 somites, RNA in situ); 2 more
- rspo1: (Segmentation:14-19 somites, RNA in situ) PMID:28087636
- hoxc8a: (Segmentation:10-13 somites, RNA in situ); (Segmentation:14-19 somites, RNA in situ); 2 more
- gadd45ba (growth arrest and DNA damage inducible beta a): (Segmentation:10-13 somites, RNA in situ); (Segmentation:1-4 somites, RNA in situ); 2 more
- pcbp2: (Segmentation:5-9 somites, RNA in situ) PMID:32007595
- sh3bgrl: (Segmentation:5-9 somites, RNA in situ) PMID:27233781
- ncoa3: (Segmentation:10-13 somites, RNA in situ); (Segmentation:1-4 somites, RNA in situ); 2 more
- ifitm1: (Segmentation:1-4 somites, RNA in situ) PMID:25613417
- pkd2 (polycystic kidney disease 2): (Gastrula:Bud, RNA in situ) PMID:17360770
- rbfox2: (Pharyngula:Prim-5, RNA in situ) PMID:21925157
- fgf16: (Segmentation:14-19 somites, RNA in situ) PMID:16815307
- rgma: (Pharyngula:Prim-5, RNA in situ)
- her1: (Segmentation:1-4 somites, RNA in situ) PMID:15766754; (Segmentation:1-4 somites, RNA in situ) PMID:8681788; 6 more
- zeb2b (zinc finger E-box binding homeobox 2b): (Segmentation:1-4 somites, RNA in situ) PMID:18351671
- mmrn2b: (Segmentation:14-19 somites, RNA in situ) PMID:18095348
- rarab: (Segmentation:14-19 somites, RNA in situ); (Gastrula:Bud, RNA in situ) PMID:16455309; 4 more
- hoxb13a: (Pharyngula:Prim-5, RNA in situ) PMID:38241378
- dnah9: (Segmentation:5-9 somites, RNA in situ) PMID:15716348; (Segmentation:1-4 somites, RNA in situ) PMID:19011630
- lrpprc: (Segmentation:5-9 somites, RNA in situ); (Segmentation:1-4 somites, RNA in situ); 1 more
- aplnra: (Segmentation:14-19 somites, RNA in situ) PMID:17085078
- lnx2b: (Segmentation:14-19 somites, RNA in situ) PMID:19668196; (Segmentation:5-9 somites, RNA in situ)
- cactin: (Segmentation:10-13 somites, RNA in situ) PMID:20348034
- ccnb1: (Segmentation:5-9 somites, RNA in situ); (Segmentation:10-13 somites, RNA in situ); 1 more
- zgc:113886 (zgc:113886): (Segmentation:14-19 somites, RNA in situ)
- wu:fq19e02: (Pharyngula:Prim-5, RNA in situ)
- fstl1b: (Segmentation:14-19 somites, RNA in situ) PMID:16890217
- nog2: (Segmentation:10-13 somites, RNA in situ) PMID:10491267; (Segmentation:14-19 somites, RNA in situ) PMID:10491267
- id:ibd2908: (Pharyngula:Prim-5, RNA in situ); (Segmentation:5-9 somites, RNA in situ)
- vrtn: (Segmentation:5-9 somites, RNA in situ) PMID:28928283
- bcl2l10: (Segmentation:14-19 somites, RNA in situ)
- id:ibd2182: (Pharyngula:Prim-5, RNA in situ)
- hs6st2: (Segmentation:5-9 somites, RNA in situ) PMID:17075883
- myh10: (Gastrula:Bud, RNA in situ) PMID:24613615
- tpbg1b: (Segmentation:10-13 somites, RNA in situ); (Segmentation:5-9 somites, RNA in situ); 1 more
- etv4: (Pharyngula:Prim-5, RNA in situ) PMID:9671318; (Segmentation:14-19 somites, RNA in situ); 2 more
- ywhaqb: (Segmentation:14-19 somites, RNA in situ) PMID:17127101
- cdc25b: (Segmentation:14-19 somites, RNA in situ); (Segmentation:14-19 somites, RNA in situ) PMID:17969147; 7 more
- cxcr4b: (Segmentation:10-13 somites, RNA in situ) PMID:17517144; (Segmentation:14-19 somites, RNA in situ) PMID:17517144; 3 more
- ambra1a: (Gastrula:Bud, RNA in situ) PMID:23348054
- slc25a32a: (Segmentation:10-13 somites, RNA in situ); (Segmentation:5-9 somites, RNA in situ); 2 more
- tiam2a: (Pharyngula:Prim-5, RNA in situ)
- hivep2a: (Segmentation:14-19 somites, RNA in situ)
- dact1: (Pharyngula:Prim-5, RNA in situ) PMID:15188426
- wnt5b: (Segmentation:14-19 somites, RNA in situ); (Segmentation:1-4 somites, RNA in situ) PMID:24008197; 9 more
- grna (granulin a): (Segmentation:20-25 somites, RNA in situ) PMID:16277664; (Segmentation:14-19 somites, RNA in situ) PMID:16277664
- grk5l: (Segmentation:10-13 somites, RNA in situ) PMID:23972986; (Gastrula:Bud, RNA in situ) PMID:23972986; 1 more
- nfil3: (Segmentation:1-4 somites, RNA in situ); (Segmentation:14-19 somites, RNA in situ); 2 more
- kbtbd8: (Segmentation:14-19 somites, RNA in situ); (Segmentation:1-4 somites, RNA in situ); 2 more
- chst13: (Segmentation:14-19 somites, RNA in situ) PMID:25793894; (Pharyngula:Prim-5, RNA in situ) PMID:25793894
- saxo6: (Segmentation:14-19 somites, RNA in situ) PMID:27658201; (Pharyngula:Prim-5, RNA in situ) PMID:27658201; 2 more
- sox2: (Segmentation:10-13 somites, RNA in situ) PMID:16408288; (Segmentation:5-9 somites, RNA in situ)
- nkd1: (Segmentation:1-4 somites, RNA in situ) PMID:17689523; (Segmentation:1-4 somites, RNA in situ) PMID:20858476; 3 more
- adamts18: (Segmentation:14-19 somites, RNA in situ); (Segmentation:1-4 somites, RNA in situ); 2 more
- phf8: (Segmentation:10-13 somites, RNA in situ) PMID:20622853
- sipa1l1: (Segmentation:14-19 somites, RNA in situ)
- prrx1a: (Segmentation:14-19 somites, RNA in situ) PMID:21674688; (Segmentation:10-13 somites, RNA in situ) PMID:21674688
- lfng: (Gastrula:Bud, RNA in situ) PMID:14518000; (Pharyngula:Prim-5, RNA in situ)
- nfkbiaa: (Segmentation:1-4 somites, RNA in situ); (Segmentation:10-13 somites, RNA in situ); 1 more
- gabra2a: (Segmentation:14-19 somites, RNA in situ) PMID:29124181; (Segmentation:20-25 somites, RNA in situ) PMID:29124181; 1 more
- fat1a: (Segmentation:10-13 somites, RNA in situ) PMID:15749076; (Segmentation:5-9 somites, RNA in situ) PMID:15749076; 2 more
- tjp1b: (Segmentation:5-9 somites, RNA in situ) PMID:17632043
- anxa11a: (Segmentation:14-19 somites, RNA in situ)
- ppp1r3ca: (Segmentation:1-4 somites, RNA in situ) PMID:23922899; (Segmentation:1-4 somites, RNA in situ); 2 more
- id:ibd1172: (Pharyngula:Prim-5, RNA in situ)
- hmcn1: (Segmentation:20-25 somites, RNA in situ) PMID:31527654
- dusp1: (Segmentation:14-19 somites, RNA in situ); (Segmentation:10-13 somites, RNA in situ); 2 more
- celf1: (Segmentation:5-9 somites, RNA in situ) PMID:22899848; (Segmentation:10-13 somites, RNA in situ) PMID:22899848
- ywhabl: (Segmentation:14-19 somites, RNA in situ) PMID:17127101
- tbx16l: (Gastrula:Bud, RNA in situ) PMID:9693141; (Segmentation:1-4 somites, RNA in situ) PMID:9693141; 15 more
- csgalnact2: (Segmentation:14-19 somites, RNA in situ) PMID:23703795
- klhl25: (Pharyngula:Prim-5, RNA in situ) PMID:23843192; (Segmentation:5-9 somites, RNA in situ) PMID:23843192
- il17rd: (Pharyngula:Prim-5, RNA in situ) PMID:18419805; (Pharyngula:Prim-5, RNA in situ); 8 more
- cdkl1: (Pharyngula:Prim-5, RNA in situ) PMID:21747697
- cfap74: (Pharyngula:Prim-5, RNA in situ) PMID:36459505
- im:7159036: (Segmentation:5-9 somites, RNA in situ); (Segmentation:10-13 somites, RNA in situ); 5 more
- fgf19: (Segmentation:20-25 somites, RNA in situ) PMID:16256099
- serpinh1b: (Segmentation:14-19 somites, RNA in situ); (Pharyngula:Prim-5, RNA in situ); 1 more
- esrp1: (Segmentation:14-19 somites, RNA in situ) PMID:29180615; (Segmentation:20-25 somites, RNA in situ) PMID:29180615
- spaw: (Segmentation:1-4 somites, RNA in situ) PMID:15992547; (Segmentation:14-19 somites, RNA in situ) PMID:17038485; 6 more
- nme3: (Pharyngula:Prim-5, RNA in situ) PMID:21394481
- tbx16 (T-box transcription factor 16): (Segmentation:1-4 somites, RNA in situ) PMID:9693141; (Segmentation:1-4 somites, RNA in situ) PMID:17765888; 22 more
- sec23a: (Segmentation:20-25 somites, RNA in situ) PMID:16980979
- vimr1: (Segmentation:14-19 somites, RNA in situ) PMID:28242612; (Segmentation:20-25 somites, RNA in situ) PMID:28242612
- pcbp4: (Segmentation:5-9 somites, RNA in situ) PMID:32007595
- hoxa2b: (Segmentation:5-9 somites, RNA in situ); (Segmentation:10-13 somites, RNA in situ); 1 more
- gsna: (Gastrula:Bud, RNA in situ)
- smad2: (Segmentation:14-19 somites, RNA in situ) PMID:21159776
- brd4: (Segmentation:10-13 somites, RNA in situ) PMID:18498094; (Segmentation:14-19 somites, RNA in situ) PMID:18498094
- tjp2b: (Segmentation:5-9 somites, RNA in situ) PMID:17632043
- sb:cb429: (Segmentation:1-4 somites, RNA in situ); (Segmentation:10-13 somites, RNA in situ); 1 more
- dph2: (Segmentation:14-19 somites, RNA in situ)
- camk2b2 (calcium/calmodulin dependent protein kinase II beta 2): (Segmentation:10-13 somites, RNA in situ) PMID:20630945
- fosab (Fos proto-oncogene, AP-1 transcription factor subunit b): (Segmentation:5-9 somites, RNA in situ) PMID:36077499
- snai1a: (Pharyngula:Prim-5, RNA in situ); (Pharyngula:Prim-5, RNA in situ) PMID:20007318; 23 more
- spon1b: (Segmentation:14-19 somites, RNA in situ) PMID:9441663; (Segmentation:20-25 somites, RNA in situ) PMID:9441663
- id:ibd5027: (Segmentation:14-19 somites, RNA in situ); (Pharyngula:Prim-5, RNA in situ)
- myo1d: (Gastrula:Bud, RNA in situ) PMID:30139971
- hoxc10a: (Segmentation:14-19 somites, RNA in situ) PMID:35739109; (Segmentation:14-19 somites, RNA in situ) PMID:20692249; 1 more

Further genes annotated to more specific terms (188):
abcc4, agbl4, agbl5, agtpbp1, ahi1, ak8, angptl7, ankrd45, ankrd50l, apela, arl13b, atp1a2a, atp6ap1b, b3gnt7, bcam, bokb, ca9, calua, capslb, ccdc32, ccdc40, cdc14aa, cdon, cebpd, cep20,
cep290, cep41, cfap161, cfap20, cfap298, cfap53, cftr, cib1, ciroz, cldn5a, cobl, col15a1a, cyb5d1, cygb2, dapp1, daw1, dhrs13a.1, dkk1b, dmd, dnaaf1, dnaaf11, dnaaf19, dnaaf2, dnaaf4, dnaaf6,
dnaaf9, dnah2, dnah5, dnah6, dnah7, dnai4, dnajb11, dnajb13, dnase1l1, drc1, dre-mir-129-2, e2f5, efhc1, emilin3a, emilin3b, eml2, fbrs, fbrsl1, fbxo16, foxa1, fthl27, fxyd3, gjc4a.1, glcci1a, gmnn,
gpr22a, gpx1a, hs3st1l2, hspb7, ift52, ift56, ift70, im:7160065, irf4b, irx1a, irx1b, irx3a, junbb, kcnt1b, lgr4, lgr6, lin28ab, llgl2, lrrc23, lsr, mak, mapk15, mapta, marcksl1a, mbd3b,
mbnl2, mcamb, mcf2la, mkxb, mlf1, mmp21, mns1, morn3, mrps11, mustn1a, mustn1b, nipbla, nipblb, nme5, nmnat1, nos2b, ntd5, nudt9, odad1, odad2, odad3, ofd1, optc, pacrg, pak2a,
pax5, pcyox1, pde10a, pdgfaa, pgd, pih1d1, pih1d2, pkd1l1, plod3, pxna, quob, rab32a, rab35b, rassf7b, rbp7a, rcn1, relt, rer1, rfx2, ribc2, rock2b, rsph1, rxrgb, ryr3, sb:cb1091,
sb:cb122, sb:eu2419, selenow1, septin6, sgsm3, sh3bp4a, si:busm1-57f23.1, si:ch211-152c2.3, si:ch73-234b20.5, si:dkey-233k19.3, si:dkey-239d21.1, si:dkey-40c11.2, slc25a24, slc25a27, slc35d1a, slc43a1a, slc8a4a, smpx, sost, sox17, sox32, spag6, stm, tead3a, tekt1,
tekt2, tjp3, tppp3, ttc21b, tubb4ba, tube1, txnipa, wdr18, wtip, wwtr1, xbp1, zgc:91850, zmynd10

Structure: tail bud
Identifier: ZFA:0000077
Synonyms: tailbud
Parent terms: is a anatomical entity; is a embryonic structure
Child terms with annotated genes: Kupffer's vesicle (211); chordo neural hinge (51)
